Central memory regulatory T(cTreg) cell, Undefined
Mus musculus, CellMarker 2.0

Papers: TCF-1 controls T reg cell functions that regulate inflammation, CD8 T cell cytotoxicity and severity of colon cancer +. Nature immunology 2021 (PMID 34385712)
Tissue: Undefined
Condition: normal

Marker genes (2):
- Izumo1r (IZUMO1 receptor, JUNO): experiment (PMID 34385712)
- Klf2 (Kruppel-like transcription factor 2 (lung)): experiment (PMID 34385712)
